Organism: Homo sapiens
Source: Harmonizome
Statements describing functions of genes distilled from biomedical publications

CDC25B, MAPK14, MAPKAPK2 (s169)
CTNNB1, ITGB1, NPPA, SCAI (scai; suppressor of cancer cell invasion. This gene encodes a regulator of cell migration. The encoded protein appears to function in the RhoA (ras homolog gene family, member A)-Dia1 (diaphanous homolog 1) signal transduction pathway. Alternatively spliced transcript variants have been described. [provided by RefSeq, Feb 2010] (NCBI Entrez Gene Database, 286205))
APP, GYPA, KCNH2, SFTPB, SNCA, SNCB (dodecyl)
APP, IAPP (congo)
BMP4, LMNA, TCHH (thh)
CLRN1, MYO7A (digenism)
FLT3, NPM1 (p031)
HNRNPA1, MIR590 (mir5903p)
NEB, NEBL, XIRP1, XIRP2 (xin)
NOS2, PTGS2 (decoction)
DAZL, PUM2, SDAD1 (sdad1; SDA1 domain containing 1.  (NCBI Entrez Gene Database, 55153))
CCL5, CFLAR (l428)
SCD, SCD5 (scd2)
CETN2, POC5 (poc5; POC5 centriolar protein.  (NCBI Entrez Gene Database, 134359))
EDN1, FN1, MIR1-1, MIR16-1 (mirna1)
AKT1, ERBB2, IFNG, PCNA (p185)
RNMT, TNPO1 (rnmt; RNA (guanine-7-) methyltransferase.  (NCBI Entrez Gene Database, 8731))
KDM5C, KDM6A, SETD2, VHL (jarid1c)
AKT1S1, FOXO3, NKX2-8, PIM1 (pfoxo3a)
DBN1, MAPRE3, RAB8A (drebrin)
RB1, RBL1, RBL2 (p107p130)
GJB6, KRT85, PLCD1, TGFBR2, TP63 (nails)
CXCL8, TNF (p021)
RIGI, IFIH1, S100A10 (bluetongue)
APOE, CRP, TG (e33)
HCRT, MCHR1, PMCH, TRH (mch; The MCH is the average mass of hemoglobin per red blood cell in a sample of blood and is calculated by dividing the total mass of hemoglobin by the RBC count (Experimental Factor Ontology, EFO_0004527))
ADRA1B, AR, RXFP1, TNFRSF25 (tramp)
EGFR, MAP2K3, MAPK14 (mmk3)
CES1, CES2, CYP2B6, CYP2C19, TRPA1 (insecticide; Strictly, a substance intended to kill members of the class Insecta. In common usage, any substance used for preventing, destroying, repelling or controlling insects. (Chemical Entities of Biological Interest Ontology, CHEBI_24852))
MAD1L1, SPDL1 (rzz)

Collection: GeneRIF Biological Term Annotations
